# pimr187

Organism: Danio rerio
Source: FishEnrichr library GO Biological Process 2018
Set type: genes annotated to a Gene Ontology biological process

Genes (9):
- pimr186 (Pim proto-oncogene, serine/threonine kinase, related 186)
- pimr82 (Pim proto-oncogene, serine/threonine kinase, related 82)
- camk4 (calcium/calmodulin dependent protein kinase IV)
- pimr80 (Pim proto-oncogene, serine/threonine kinase, related 80)
- pimr81 (Pim proto-oncogene, serine/threonine kinase, related 81)
- hck (HCK proto-oncogene, Src family tyrosine kinase)
- lck (LCK proto-oncogene, Src family tyrosine kinase)
- srms (src-related kinase lacking C-terminal regulatory tyrosine and N-terminal myristylation sites)
- pimr105 (Pim proto-oncogene, serine/threonine kinase, related 105)
